# cytoplasmic microtubule

Organism: Mus musculus
Source: Gene Ontology annotations
Aspect: cellular component
Evidence codes: IBA biological aspect of ancestor; IDA direct assay; IEA electronic annotation; ISO sequence orthology; ISS sequence or structural similarity

Any microtubule in the cytoplasm of a cell.

Genes annotated directly (34):
- Apc (APC, WNT signaling pathway regulator): colocalizes with, IBA
- Apc2 (APC regulator of WNT signaling pathway 2): colocalizes with, ISS; IBA; ISO
- Arhgap18 (Rho GTPase activating protein 18): located in, ISO | part of, IEA
- Bcas3 (BCAS3 microtubule associated cell migration factor): located in, IDA PMID:22300583
- Bicd1 (BICD cargo adaptor 1): colocalizes with, ISO
- Birc5 (baculoviral IAP repeat-containing 5): located in, ISS; ISO
- Cfap96 (cilia and flagella associated protein 96): is active in, IBA | located in, IEA
- Cimap1d (CIMAP1 family member D): is active in, IBA | located in, ISS; IEA; ISO
- Clasp1 (CLIP associating protein 1): is active in, IBA | located in, ISO
- Clasp2 (CLIP associating protein 2): is active in, IBA | located in, ISO
- Clmp (CXADR-like membrane protein): located in, IEA; ISS; ISO
- Cyld (CYLD lysine 63 deubiquitinase): colocalizes with, ISS; ISO
- Dnai7 (dynein axonemal intermediate chain 7): is active in, IDA PMID:17974961 | located in, IDA PMID:17974961
- Enkd1 (enkurin domain containing 1): is active in, IBA | located in, ISS; IEA; ISO
- Fam161b (family with sequence similarity 161, member B): located in, IEA; ISO
- Fhdc1 (FH2 domain containing 1): located in, IDA PMID:26564798; IDA PMID:29742020
- Gramd2b (GRAM domain containing 2B): is active in, IBA | located in, ISS; ISO
- Gtse1 (G two S phase expressed protein 1): is active in, IBA | located in, IEA; ISO
- Kif2c (kinesin family member 2C): colocalizes with, ISS
- Map10 (microtubule-associated protein 10): is active in, IBA | located in, ISS; ISO
- Mapre3 (microtubule-associated protein, RP/EB family, member 3): colocalizes with, ISO | is active in, IBA
- Mid1 (midline 1): colocalizes with, IEA; ISO
- Mtus2 (microtubule associated tumor suppressor candidate 2): colocalizes with, ISS; IEA; ISO
- Nin (ninein): located in, IDA (part of hippocampal neuron) PMID:27565344
- Rab3d (RAB3D, member RAS oncogene family): located in, IEA
- Reep2 (receptor accessory protein 2): is active in, IBA | located in, ISS; IEA; ISO
- Sctr (secretin receptor): located in, ISS; ISO
- Snph (syntaphilin): is active in, IBA | located in, ISS; ISO
- Trpv4 (transient receptor potential cation channel, subfamily V, member 4): colocalizes with, IEA | located in, ISO
- Tuba1a (tubulin, alpha 1A): located in, IDA PMID:17686994; IDA PMID:19103752
- Tuba1b (tubulin, alpha 1B): located in, IDA PMID:19103752
- Tuba1c (tubulin, alpha 1C): located in, IDA PMID:19103752
- Tubg1 (tubulin, gamma 1): located in, IDA PMID:14667810; IDA (part of megakaryocyte) PMID:18347012; IEA
- Tubg2 (tubulin, gamma 2): located in, IDA PMID:14667810; IEA

Genes annotated directly: located in, ISS; IEA; ISO (9):
Spaca9, Selenos, Bcl10, Hid1, Dcxr, Arl3, Serp1, Tmem214, Srprb

Genes annotated directly: is active in, IBA (9):
- Dync1h1 (dynein cytoplasmic 1 heavy chain 1)
- Reep4 (receptor accessory protein 4)
- Reep1 (receptor accessory protein 1)
- Reep3 (receptor accessory protein 3)
- Togaram1 (TOG array regulator of axonemal microtubules 1)
- Sybu (syntabulin (syntaxin-interacting))
- Mapre2 (microtubule-associated protein, RP/EB family, member 2)
- Mapre1 (microtubule-associated protein, RP/EB family, member 1)
- Togaram2 (TOG array regulator of axonemal microtubules 2)

Genes annotated directly: located in, ISO (12):
Bysl, Saa2, Clip1, Clip2, Saa3, Cyp2a4, Cyp2a5, Cyp2a12, Tpt1, Synj2, Saa1, Cyp2a22

Further genes annotated to more specific terms (68):
Arfgef2, Arl6, Ccsap, Cep162, Cfap107, Cfap126, Cfap141, Cfap144, Cfap161, Cfap20, Cfap206, Cfap210, Cfap276, Cfap45, Cfap52, Cfap53, Cfap68, Cfap77, Cfap90, Cfap95, Cimip2a, Cimip2b, Cimip2c, Dusp21, Dynlt3,
Efcab6, Efhb, Efhc1, Efhc2, Enkur, Fam161a, Ift70a1, Ift70a2, Ift70b, Kif18a, Kif18b, Kif9, Map9, Misp, Mns1, Nme7, Numa1, Pacrg, Pafah1b1, Pde4dip, Pierce1, Pierce2, Ribc1, Ribc2, Rpgrip1l,
Saxo1, Saxo2, Saxo4, Spag8, Spmip10, Spmip11, Spmip5, Spmip6, Spmip8, Spmip9, Tekt1, Tekt2, Tekt3, Tekt4, Tekt5, Tektip1, Tektl1, Tubb4b

Identifier: GO:0005881
Parent terms: is a microtubule; part of cytoplasm
Child terms with annotated genes: astral microtubule (11); axonemal microtubule (60); cortical microtubule (3); cytoplasmic microtubule plus-end (2)
